gmeb-1 (SAND domain-containing protein) (part 2 of 2)
Caenorhabditis elegans, GTRD 18.06

Method: at least one ChIP-seq meta-cluster of the factor in the promoter, -1000 to +100 bp from the transcription start site

Bound genes, continued:
K08F4.14, K08F4.3, K08F9.4, K09A11.t1, K09D9.1, K09G1.1, K10B2.4, K10B3.5, K10C8.5, K10C8.t1, K10D2.5, K10H10.11, K10H10.14, K11C4.6, K11D2.4, K11E4.t2, K11E4.t3, K11H12.12, K11H12.13, K11H12.8, K11H12.t1, K11H3.11, K11H3.9, K11H3.t2, K12D12.5,
K12G11.12, K12H4.5, kbp-1, kbp-3, kbp-4, kbp-5, kel-1, kel-3, kin-1, kin-14, kin-29, kin-3, klc-1, kle-2, klp-13, klp-15, klp-18, klp-19, knl-1, knl-3, kola-1, krr-1, ksr-2, kup-1, kvs-3,
lact-9, larp-1, larp-5, lbp-3, lcmt-1, ldp-1, lec-1, lec-9, lelo-1, lelo-4, lem-2, lem-3, lem-4, lep-2, let-391, let-504, let-630, let-7, let-70, let-716, let-721, let-754, let-805, let-858, lex-1,
lgc-25, lgc-52, lgg-1, lgg-2, lgg-3, lgmn-1, lhgd-1, lias-1, lido-7, lig-1, lig-4, lim-8, lin-13, lin-15B, lin-23, lin-28, lin-36, lin-38, lin-40, lin-45, lin-46, lin-49, lin-5, lin-53, lin-54,
lin-59, lin-61, lin-66, lin-7, lin-9, linc-105, linc-118, linc-143, linc-153, linc-27, linc-34, linc-44, linc-54, linc-60, linc-78, linc-8, linc-82, linc-84, linc-91, linc-92, lipl-7, lipt-1, lir-3, lis-1, LLC1.120,
lmd-1, lmtr-3, lpd-2, lpd-3, lpd-6, lpd-7, lpd-9, lrk-1, lro-1, lron-10, lrpr-1, lsm-1, lsm-5, lsm-6, lsm-7, lst-4, lst-5, lst-6, lsy-13, lsy-2, ltah-1.2, ltd-1, luc-7L3, lys-4, lys-7,
lys-8, M01E5.3, M01E5.t1, M01F1.4, M01G12.8, M01G12.9, M01G5.1, M01H9.3, M02B7.2, M02D8.3, M02F4.12, M02F4.t1, M02F4.t2, M03C11.3, M03D4.78, M04B2.4, M04F3.4, M04F3.5, M106.6, M110.3, M117.12, M117.3, M142.5, M163.12, M163.13,
M163.15, M163.19, M176.9, M28.13, M57.t1, M60.4, M7.15, M70.5, M88.10, maa-1, madd-3, madf-10, madf-11, madf-8, maea-1, mafr-1, mai-2, mak-2, malt-1, manf-1, mans-1, mans-3, maph-1.1, marb-1, mars-1,
mask-1, math-18, math-20, math-33, math-41, mbf-1, mboa-7, mbtr-1, mccc-1, mcd-1, mcm-10, mcm-2, mcm-3, mcm-3AP, mcm-4, mcm-5, mcm-6, mcm-7, mcrs-1, mcu-1, mdf-1, mdf-2, mdh-2, mdt-1.2, mdt-18,
mdt-19, mdt-22, mdt-26, mdt-6, mdt-9, mec-10, mec-6, mecr-1, meg-3, meic-1, mekk-3, mel-28, mel-32, mel-46, melo-1, melo-2, memb-1, men-1, mes-2, mes-4, mes-6, mesp-1, met-1, metl-1, metl-17,
metl-2, metl-6, metr-1, mett-10, mev-1, mex-1, mex-5, mff-2, mfsd-13.1, mfsd-8.1, mfsd-8.3, mgrn-1, mib-1, mics-1, micu-1, micu-3, mif-3, mif-4, mig-22, mig-38, mig-5, miga-1, mir-1831, mir-2207, mir-2213,
mir-2214, mir-2216, mir-2218.1, mir-253, mir-353, mir-354, mir-47, mir-4920, mir-4936, mir-52, mir-54, mir-55, mir-5549, mir-5551, mir-5595, mir-56, mir-58.1, mir-75, mir-79, mir-80, mir-8196.1, mis-12, misc-1, mix-1, mlc-5,
mlcd-1, mma-1, mmad-1, mnat-1, moag-4, moe-3, mog-3, mog-4, mog-5, mpdu-1, mppa-1, mppb-1, mpst-3, mpz-3, mpz-5, mrck-1, mre-11, mrg-1, mrp-5, mrpl-1, mrpl-12, mrpl-15, mrpl-16, mrpl-17, mrpl-18,
mrpl-2, mrpl-20, mrpl-23, mrpl-28, mrpl-35, mrpl-37, mrpl-39, mrpl-40, mrpl-44, mrpl-45, mrpl-47, mrpl-49, mrpl-55, mrpl-58, mrpl-9, mrpr-1, mrps-16, mrps-17, mrps-18A, mrps-18C, mrps-21, mrps-24, mrps-25, mrps-28, mrps-31,
mrps-34, mrps-35, mrps-7, mrrf-1, mrt-2, mtcu-2, mtg-1, mtm-3, mtm-5, mtm-9, mtrf-1L, mtss-1, mtx-1, mut-15, mut-7, myrf-1, mys-1, nac-1, nap-1, nape-1, nars-1, nas-29, nasp-1, nasp-2, natb-1,
natc-1, nath-10, nbet-1, ncap-1, ncbp-1, ncbp-2, ndab-1, ndab-2, ndc-80, ndk-1, ndua-1, ndua-13, ndua-2, ndua-5, ndua-7, ndua-8, ndub-3, ndub-8, nduc-2, nduf-11, nduf-2.2, nduf-6, nduf-9, ndus-8, nduv-3,
ndx-6, nefr-1, nep-26, nfi-1, nfx-1, nfyc-1, ngat-1, nhl-2, nhl-3, nhr-104, nhr-114, nhr-119, nhr-13, nhr-130, nhr-131, nhr-132, nhr-142, nhr-156, nhr-184, nhr-202, nhr-203, nhr-228, nhr-255, nhr-291, nhr-32,
nhr-34, nhr-35, nhr-47, nhr-48, nhr-49, nhr-56, nhr-58, nhr-65, nhr-68, nhr-69, nhr-79, nhr-8, nhr-85, nhr-87, nhr-88, nhr-97, nhx-5, nifk-1, nipa-1, nipi-3, nit-1, nlp-4, nlt-1, nmad-1, nmat-2,
nmt-1, nog-1, nol-14, nol-53, nol-56, nol-58, nol-6, nola-3, nos-3, nosr-1, npp-1, npp-10, npp-12, npp-13, npp-14, npp-15, npp-16, npp-18, npp-19, npp-20, npp-21, npp-22, npp-23, npp-3, npp-5,
npp-6, npp-7, npp-8, npp-9, nprt-1, nra-2, nrd-1, nrde-2, nrde-4, nse-4, nsf-1, nspc-17, nspe-8, nspg-9, nsph-1.2, nssp-71, nstp-6, nstp-8, nsun-1, nsun-5, nta-1, ntl-11, ntl-2.1, nuaf-1, nuaf-7,
nucb-1, nucl-1, nud-1, num-1, nuo-1, nuo-2, nuo-6, nurf-1, nxf-1, nxt-1, nyn-2, oac-54, odr-4, oga-1, orc-1, orc-3, orc-5, osgn-1, osta-3, ostf-4, otub-2, paa-1, pab-1, pab-2, pabp-2,
pafo-1, pak-2, pals-19, pals-22, pals-31, panl-2, panl-3, paqr-1, par-2, par-5, pas-3, pas-4, pas-5, pash-1, patr-1, pbo-6, pbrm-1, pbs-1, pbs-2, pbs-3, pbs-4, pbs-7, pcaf-1, pcca-1, pch-2,
pck-2, pcmd-1, pcn-1, pcp-1, pcrg-1, pde-12, pde-6, pdhk-2, pdi-2, pdi-3, pdi-6, pdp-1, pdr-1, pdtf-1, pen-2, penr-1, pept-1, perm-3, pfd-1, pfd-3, pfd-4, pfd-5, pfd-6, pfs-2, pgam-5,
pgp-2, pha-4, phaf-1, phb-1, phb-2, phf-10, phf-14, phip-1, phka-1, phm-2, pho-11, picd-1, pid-3, pif-1, pifk-1A, pifk-1B, pig-1, pigb-1, pigm-1, piit-1, pinn-1, pir-1, pir-2, pisy-1, pix-1,
pkc-3, pkd-2, pkhm-2, plc-3, plc-4, plk-1, plp-1, plp-2, plrg-1, pmlr-1, pmp-3, pms-2, pmt-1, pnpt-1, pola-1, pold-1, pole-1, pole-4, polh-1, polk-1, polq-1, pop-1, popl-1, ppcd-1, ppfr-1,
ppfr-2, ppgn-1, pph-4.1, pph-4.2, pph-5, ppk-3, ppm-1.A, ppm-1.D, ppm-1.G, ppm-1.H, ppm-2, pptr-2, pqbp-1.1, pqbp-1.2, pqn-20, pqn-21, pqn-27, pqn-41, pqn-42, pqn-51, pqn-59, pqn-70, pqn-71, pqn-80, pqn-87,
praf-3, prcc-1, prel-3, pri-1, pri-2, prk-2, prmt-1, prmt-9, pro-1, pro-3, prp-18, prp-19, prp-21, prp-40, prp-8, prpf-4, prx-19, prx-6, psf-1, psf-3, ptp-2, ptpn-22, ptrn-1, pud-3, puf-9,
pus-1, pvf-1, pycr-1, pycr-4, pyk-2, qars-1, R01B10.2, R01B10.7, R01E6.19, R01H2.8, R01H5.2, R01H5.t1, R02D3.8, R02F2.4, R02F2.7, R03E1.5, R03E1.t1, R03E1.t2, R03E9.7, R03G8.4, R04B5.5, R04D3.t2, R04D3.t3, R04E5.9, R04F11.2,
R04F11.5, R04F11.t1, R05D7.2, R05F9.14, R05F9.9, R05G6.4, R05G6.5, R05H5.3, R06C1.10, R06C1.4, R06C1.8, R06F6.12, R07E4.1, R07E4.3, R07E4.5, R07E5.16, R07E5.7, R08D7.4, R09B3.6, R09E12.9, R106.6, R106.8, R107.5, R10D12.13, R10E11.10,
R10E11.9, R10E4.1, R11.t1, R11.t2, R11.t3, R11E3.1, R11F4.1, R12C12.13, R12C12.6, R12C12.8, R12E2.13, R12E2.18, R13.6, R13A5.16, R13G10.5, R144.16, R148.3, R151.11, R151.12, R160.11, R166.2, R186.3, R186.8, R193.2, R53.11,
R53.4, R53.9, rab-1, rab-11.1, rab-14, rab-18, rab-39, rab-5, rab-7, rabr-1, rack-1, rad-23, rad-51, rad-54.L2, rad-8, rae-1, ragc-1, ran-1, ran-3, ran-4, ran-5, rars-1, ras-1, rbbp-5, rbc-2,
rbd-1, rbg-1, rbg-2, rbg-3, rbm-12, rbm-25, rbm-28, rbm-3.1, rbm-3.2, rbm-39, rbm-5, rbm-7, rbmx-2, rbpl-1, rbr-2, rbx-1, rbx-2, rcat-1, rcor-1, rcq-5, rde-10, rde-2, rde-3, rde-4, rde-8,
rec-1, rec-8, reps-1, ret-1, rfc-1, rfc-2, rfc-4, rfl-1, rfp-1, rft-2, rga-4, rgr-1, rgs-5, rha-1, rha-2, rheb-1, rhgf-3, rhy-1, rib-2, ric-19, rict-1, rif-1.1, riok-1, rme-4, rme-8,
rmh-2, rml-1, rnf-1, rnf-121, rnh-2, rnp-2, rnp-6, rnr-1, rocf-1, rod-1, rom-1, rom-4, rom-5, romo-1, rpa-2, rpac-19, rpb-10, rpb-11, rpb-12, rpb-3, rpb-6, rpb-7, rpb-8, rpc-1, rpia-1,
rpl-10a, rpl-10L, rpl-11.2, rpl-12, rpl-13, rpl-14, rpl-15, rpl-17, rpl-18, rpl-18A, rpl-19, rpl-21, rpl-22, rpl-23, rpl-23A.2, rpl-24, rpl-26, rpl-27A, rpl-28, rpl-29, rpl-3, rpl-30, rpl-31, rpl-32, rpl-34,
rpl-35, rpl-35A, rpl-36, rpl-36A, rpl-37.1, rpl-37A, rpl-38, rpl-39, rpl-4, rpl-41.1, rpl-41.2, rpl-5, rpl-6, rpl-7, rpl-7A, rpl-8, rpl-9, rplp-0, rplp-2.1, rpn-11, rpn-12, rpn-13, rpn-2, rpn-3, rpn-5,
rpn-6.1, rpn-7, rpn-9, rpoa-1, rpr-1, rps-10, rps-11, rps-12, rps-13, rps-14, rps-15, rps-15A, rps-17, rps-18, rps-19, rps-2, rps-20, rps-21, rps-23, rps-24, rps-25, rps-26, rps-27, rps-27A, rps-28,
rps-29, rps-3, rps-3A, rps-4, rps-5, rps-6, rps-7, rps-8, rps-9, rpsa-1, rpt-1, rpt-2, rpt-3, rpt-4, rpt-5, rpt-6, rrf-3, rrsr-1, rsa-1, rsa-2, rsd-3, rsl-24D1, rsp-1, rsp-2, rsp-3,
rsp-5, rsp-6, rsp-7, rsp-8, rsr-1, rsr-2, rsu-1, rtcb-1, rte-1, rte-4, rtfo-1, rtw-6, ruvb-1, ruvb-2, sac-2, saeg-2, sam-4, sams-3, san-1, sap-140, saps-1, sar-1, sars-2, sas-4, sas-5,
sas-6, sax-1, sax-2, scav-1, scav-3, scav-6, scc-1, scc-2, scl-2, sco-1, scpr-1, scyl-1, sdc-2, sdha-1, sdhd-1, sdz-1, sec-12, sec-15, sec-16A.1, sec-16A.2, sec-24.1, sec-3, sec-31, sec-5, sec-61.A,
sec-61.B, sec-61.G, sec-62, seip-1, sel-10, sel-5, sel-9, sem-5, sep-1, serp-1.1, set-16, set-17, set-2, set-21, set-26, set-4, sftb-1, sftb-2, sftb-6, sftd-3, sfxn-1.2, sfxn-1.5, sgt-1, shc-1, shpk-1,
simr-1, sin-3, sip-1, sir-2.1, sir-2.2, ska-1, ska-3, skih-2, skn-1, skpt-1, skr-11, slc-25A32, slc-25A42, slc-25A51, slc-30A9, slc-36.1, slc-36.3, sld-2, slmp-1, slr-2, slrp-1, sls-2.1, sls-2.13, sls-2.16, sls-2.17,
sls-2.18, sls-2.2, sls-2.4, sls-2.5, sls-2.6, sls-2.7, sls-2.8, sls-2.9, sluh-7, sly-1, sma-10, sma-2, sma-3, sma-5, sma-9, smc-3, smc-4, smc-5, smg-2, smg-8, smgl-1, smgl-2, smo-1, smr-1, smrd-1,
sms-2, smu-1, smu-2, smy-2, smy-3, sna-2, sna-3, snap-1, snb-1, snf-6, snpc-1.1, snpc-3.4, snpc-4, snpn-1, snr-1, snr-2, snr-3, snr-4, snr-6, snrp-3, snrp-40.1, snt-2, snu-13, snu-66, snx-1,
snx-13, sod-1, sod-2, sod-4, sop-2, sop-3, sor-3, spas-1, spat-1, spat-2, spc-1, spcs-2, spcs-3, spd-1, spd-2, spd-5, spdl-1, spe-39, spe-46, spe-48, spe-6, spg-7, spgt-1, sph-1, spig-12,
spig-16, spig-18, spin-4, spk-1, spn-4, spo-11, spop-1, spot-1, spp-18, spp-5, spp-8, spr-1, spr-2, spt-16, spt-5, sptf-2, sptf-3, sptl-2, sptl-3, sqd-1, sqst-3, sqst-5, sqv-3, sqv-4, sqv-6,
srd-4, srd-44, srdf-3, sre-1, sre-23, sre-48, srh-16, srh-17, srh-2, srh-269, srh-89, sri-5, srlf-7, srpa-68, srpr-2.2, srr-10, srrt-1, srv-7, srw-45, srx-125, srx-89, srz-62, srz-97, ssb-1, ssup-72,
sta-2, stc-1, sti-1, stip-1, str-39, strl-1, strm-1, sucl-1, sucl-2, suco-1, suds-3, suf-1, sup-24, sup-28, sup-35, sup-39, sup-46, sup-6, sup-7, supr-1, sur-2, sut-6, swd-2.2, swp-1, sws-1,
swsn-1, swsn-3, swsn-4, swsn-6, swt-4, syf-1, syf-2, syf-3, sym-3, sym-4, symk-1, syp-2, sys-1, syx-5, szy-20, T01B10.13, T01B4.7, T01B4.t1, T01B4.t2, T01B6.8, T01B6.9, T01B7.5, T01C3.2, T01C8.9, T01H3.3,
T02E1.2, T02E1.9, T03E6.13, T03E6.t1, T03F1.12, T03F7.14, T03F7.8, T03G6.t1, T04A8.17, T04A8.8, T04C10.7, T04C10.8, T04C10.9, T04C12.18, T04C12.24, T04C12.8, T04F8.15, T04F8.2, T04F8.7, T04F8.t1, T04G9.6, T05A12.7, T05A6.10, T05E12.8, T05H10.1,
T06C12.16, T06D8.11, T06D8.13, T06D8.17, T06D8.9, T06E6.1, T06E8.3, T06E8.4, T06E8.6, T06G6.13, T06G6.15, T06H11.17, T06H11.18, T06H11.t2, T07A9.15, T07D3.12, T07D3.2, T07D3.9, T07D4.5, T07E3.4, T07F10.3, T08B2.13, T08B2.t1, T08B6.64, T08G5.11,
T08G5.18, T08G5.3, T09E11.11, T09F3.4, T09F5.t1, T10B10.14, T10B10.t1, T10B10.t2, T10B5.13, T10B5.3, T10B5.4, T10B9.11, T10B9.12, T10C6.15, T10E9.2, T10E9.8, T11F9.24, T11F9.25, T12B5.9, T12D8.5, T12G3.11, T13A10.1, T13C5.6, T13F2.6, T14B4.3,
T14B4.t1, T14G11.1, T14G8.3, T15B12.t1, T15B7.15, T16D1.t1, T16G1.18, T16G1.9, T18D3.1, T18D3.9, T18D3.t1, T19A6.1, T19B4.8, T19B4.9, T19C3.11, T19C4.11, T19C4.16, T19C4.17, T19C4.19, T19C4.t1, T19H5.4, T20B12.12, T20B12.3, T20D4.13, T20F10.2,
T20F7.1, T21B10.4, T21B4.18, T21B4.19, T21B4.t1, T21C12.9, T21D12.7, T21E3.2, T22A3.11, T22A3.t1, T22B7.9, T22C1.1, T22C1.11, T22C1.12, T22C1.17, T22C1.5, T23F1.8, T23F1.9, T23F1.t1, T23F1.t2, T23F11.10, T23F6.3, T23G11.11, T23G11.12, T23H2.3,
T23H4.t1, T24A11.5, T24B8.12, T24B8.7, T24D1.6, T24D5.4, T24E12.13, T24H10.1, T24H10.11, T24H10.4, T24H7.6, T25E4.1, T25E4.3, T25E4.t1, T25G3.3, T26A5.10, T26A8.6, T26C11.10, T26C11.4, T26C11.t1, T26E3.4, T26G10.1, T27A1.1, T27A3.12, T27A3.9,
T27A8.8, T27E9.2, T28B11.1, T28B11.12, T28B11.13, T28B11.14, T28B11.17, T28B11.18, T28B11.5, T28B4.14, T28B4.t1, T28B8.1, T28B8.11, T28C12.t1, T28C6.8, T28D6.10, T28D6.11, T28D6.13, T28D6.15, T28D6.6, T28D6.t1, T28D6.t2, T28F2.1, T28F2.2, T28F2.t1,
T28F4.1, T28F4.4, T28H10.2, tads-1, taf-10, taf-11.3, taf-12, taf-3, taf-4, taf-6.2, taf-7.2, taf-8, tag-123, tag-124, tag-266, tag-267, tag-280, tag-281, tag-30, tag-322, tag-340, tag-342, tag-353, tag-65, tag-72,
tag-77, tag-96, tank-1, tars-1, tasp-1, tax-6, tba-2, tba-7, tbb-1, tbc-11, tbc-14, tbc-20, tbcb-1, tbcd-1, tbck-1, tbg-1, tcab-1, tcer-1, tdo-2, tdpt-1, teg-1, teg-4, tent-5, tfg-1, tftc-1,
tgn-38, tgs-1, thoc-3, thoc-5, thoc-7, thum-1, tiar-1, tiar-2, tif-1A, tim-1, timm-17B.1, timm-23, tin-13, tin-9.1, tin-9.2, tipn-1, tir-1, tkt-1, tmed-1, tmed-10, tmem-107, tmem-39, toe-1, tofu-1, tofu-5,
tofu-6, tol-1, tom-1, tomm-20, tomm-40, tomm-7, top-2, tos-1, tost-1, tpa-1, tpp-2, trap-1, trap-2, trap-3, trap-4, tre-1, trm-1, trm-2A, trmt-10A, trpl-5, trpp-10, trr-1, try-3, try-5, tsfm-1,
tsn-1, tsp-12, tsp-2, tsr-2, ttb-1, ttc-37, ttc-4, ttc-5, ttc-7, ttr-37, ttr-41, ttr-45, tts-1, ttx-7, tub-2, tufm-1, tufm-2, twf-2, twk-10, twk-13, twk-33, twk-5, txbp-3, txdc-9, tyms-1,
tyr-3, uaf-2, uba-2, uba-5, ubc-12, ubc-18, ubc-19, ubc-25, ubc-3, ubc-6, ubc-7, ubc-9, ubh-4, ubl-5, ubq-2, ubql-1, ubr-4, ubr-5, ubxn-1, ubxn-2, ubxn-3, ubxn-6, ucr-1, ucr-2.1, ucr-2.2,
uev-1, ufbp-1, ufc-1, ufd-2, ufd-3, ufm-1, uggt-1, uggt-2, ugt-19, ugt-20, ugt-33, ugt-49, ugt-58, ugt-61, ugt-64, ugt-7, ugtp-1, umps-1, unc-108, unc-119, unc-14, unc-16, unc-23, unc-33, unc-40,
unc-45, unc-50, unc-51, unc-52, unc-59, unc-61, unc-69, unc-85, unc-94, uncp-18, ung-1, uri-1, urm-1, use-1, usip-1, usp-14, usp-3, usp-39, usp-4, usp-46, usp-48, usp28, utp-20, vab-10, vars-1,
vbh-1, VC5.2, vdac-1, VF15C11L.1, VF15C11L.2, VF23B12L.1, vha-1, vha-12, vha-13, vha-15, vha-16, vha-3, vha-8, vha-9, vhp-1, vig-1, viln-1, vnut-1, vpat-1, vpr-1, vps-2, vps-24, vps-25, vps-28, vps-32.1,
vps-33.1, vps-33.2, vps-37, vps-39, vps-4, vps-60, vps-72, vrp-1, vtip-1, VW02B12L.2, VW02B12L.t1, W01C9.6, W01D2.3, W01D2.7, W01D2.8, W01D2.9, W01G7.4, W01H2.11, W02D3.4, W02D9.2, W02F12.11, W02G9.7, W02G9.t2, W02H5.11, W02H5.17,
W02H5.2, W03A5.2, W03B1.9, W03C9.11, W03C9.5, W03C9.9, W03C9.t1, W03F8.4, W03F9.1, W03F9.2, W03G11.t1, W03H9.2, W04A8.1, W04A8.2, W04A8.6, W04B5.3, W04B5.5, W04C9.2, W04C9.4, W04C9.6, W04D2.13, W04D2.14, W04D2.4, W04D2.7, W05B2.8,
W06A7.6, W06B11.7, W06B11.9, W06D4.3, W06H8.12, W06H8.14, W06H8.17, W06H8.6, W07E6.5, W08E12.7, W08E3.4, W08F4.3, W08G11.6, W09B6.4, W09C5.1, W09C5.12, W09C5.9, W09D6.10, W09D6.t1, W09D6.t2, W09G10.t1, W09G10.t2, W09G10.t3, W10C8.14, W10C8.8,
W10G11.t1, W10G11.t2, wac-1.1, wapl-1, WBGene00016041, WBGene00017953, WBGene00019359, WBGene00021803, WBGene00195249, wbp-4, wdfy-2, wdr-46, wdr-48, wdr-5.3, wdr-60, wdr-62, wee-1.3, wht-3, wip-1, wrb-1, wrm-1, wrt-3, wshc-2, wshc-4, wts-1,
wve-1, wwp-1, xbp-1, xnd-1, xpa-1, xpb-1, xpo-2, xpo-7, xrep-4, Y104H12A.t1, Y104H12D.2, Y105C5A.1268, Y105C5A.1272, Y105C5B.1415, Y105C5B.5, Y105C5B.t1, Y105C5B.t4, Y105E8A.20, Y106G6D.5, Y106G6E.7, Y106G6H.16, Y110A2AR.1, Y111B2A.12, Y111B2A.25, Y111B2A.32,
Y111B2A.33, Y111B2A.34, Y113G7A.13, Y116A8C.50, Y116A8C.9, Y116F11A.8, Y116F11A.9, Y116F11A.t1, Y119D3B.12, Y11D7A.10, Y14H12A.2, Y14H12A.4, Y17D7C.3, Y17G7B.18, Y17G9B.5, Y18D10A.22, Y18D10A.3, Y18D10A.4, Y22D7AL.10, Y23H5A.9, Y23H5B.10, Y23H5B.7, Y24D9A.10, Y24D9A.6, Y24D9A.9,
Y24F12A.1, Y25C1A.8, Y25C1A.t1, Y25C1A.t2, Y32B12B.2, Y32G9A.13, Y32G9A.2, Y32H12A.8, Y34B4A.7, Y34D9A.3, Y37A1B.330, Y37A1B.331, Y37A1B.332, Y37A1B.334, Y37A1B.336, Y37A1B.337, Y37A1B.t1, Y37B11A.3, Y37D8A.4, Y37E11AL.3, Y37E11AM.2, Y37E11B.5, Y37E11B.6, Y37E11C.3, Y37E3.20,
Y37E3.21, Y37E3.22, Y37E3.27, Y37E3.29, Y38A10A.10, Y38A10A.7, Y38A10A.8, Y38C1AA.1, Y38C1BA.1, Y38E10A.22, Y38E10A.24, Y38E10A.30, Y38E10A.31, Y38E10A.33, Y38E10A.t1, Y38F2AL.10, Y38F2AL.12, Y38F2AL.8, Y38F2AR.14, Y38F2AR.16, Y38F2AR.17, Y39A1A.21, Y39A1A.22, Y39A1A.28, Y39A1A.29,
Y39A1A.t1, Y39A3CL.3, Y39A3CL.4, Y39A3CL.7, Y39B6A.13, Y39B6A.3, Y39B6A.34, Y39B6A.37, Y39B6A.43, Y39B6A.5, Y39B6A.74, Y39B6A.t9, Y39E4B.10, Y39E4B.6, Y39G10AR.24, Y39G10AR.26, Y39G10AR.9, Y39G8B.2, Y39G8B.9, Y40A1A.2, Y40C5A.16, Y40C5A.17, Y40C7B.4, Y40H7A.11, Y41C4A.11,
Y41C4A.23, Y41C4A.9, Y41D4A.4, Y41D4A.6, Y41D4B.4, Y41E3.1, Y41E3.459, Y41E3.7, Y41E3.8, Y42H9AR.1, Y43B11AR.7, Y43F4A.5, Y43F4A.6, Y43F4A.t2, Y43F4B.10, Y43F8B.2, Y43F8C.13, Y43F8C.22, Y43F8C.3, Y43F8C.7, Y43F8C.t6, Y44A6C.4, Y45F10D.7, Y45G12B.2, Y46E12BL.2,
Y46E12BL.9, Y46G5A.40, Y47D3A.1, Y47D3A.14, Y47D3A.32, Y47G6A.14, Y47G6A.3, Y47G6A.34, Y47H9C.14, Y47H9C.8, Y48A6B.3, Y48A6C.4, Y48B6A.18, Y48B6A.21, Y48B6A.23, Y48C3A.20, Y48C3A.25, Y48G10A.2, Y48G1A.1, Y48G8AL.13, Y48G8AL.17, Y48G8AL.18, Y48G8AL.19, Y49E10.16, Y49E10.21,
Y49E10.32, Y49E10.t1, Y49F6B.2, Y49F6B.8, Y4C6B.3, Y4C6B.98, Y4C6B.t1, Y50D4A.1, Y50D4A.4, Y50D4A.5, Y50D4C.10, Y50D4C.5, Y50D4C.9, Y51A2D.13, Y51H4A.939, Y51H4A.t4, Y51H7BR.9, Y51H7BR.t1, Y51H7C.3, Y51H7C.7, Y52B11A.10, Y52B11A.19, Y52B11A.3, Y53C12A.3, Y53C12B.1,
Y53F4B.11, Y53F4B.39, Y53F4B.47, Y53F4B.48, Y53F4B.54, Y53F4B.9, Y53G8AL.3, Y53G8AM.8, Y53G8AR.6, Y53G8AR.8, Y54E10A.10, Y54E10A.11, Y54E10A.26, Y54E10A.29, Y54E10A.6, Y54E10BR.2, Y54E5A.5, Y54E5A.8, Y54F10AL.1, Y54F10BM.13, Y54G11A.17, Y54G11A.2, Y54G11A.7, Y54G2A.28, Y54G2A.52,
Y54G2A.58, Y54G9A.17, Y54G9A.7, Y55D9A.2, Y55F3AM.13, Y55F3AM.9, Y55F3AR.2, Y55F3BR.1, Y55F3BR.15, Y55F3BR.16, Y55F3BR.17, Y55F3BR.19, Y55F3BR.6, Y55F3BR.9, Y55F3BR.t1, Y56A3A.28, Y56A3A.31, Y56A3A.33, Y57A10A.13, Y57A10A.14, Y57A10A.38, Y57E12AL.1, Y57E12AL.6, Y57G11B.4, Y57G11B.t1,
Y57G11C.1136, Y57G11C.1146, Y57G11C.3, Y57G11C.33, Y58A7A.3, Y59A8B.12, Y59A8B.24, Y59A8B.37, Y59C2A.2, Y59E1B.5, Y59E1B.t2, Y59E9AL.36, Y60A3A.24, Y61A9LA.10, Y62E10A.20, Y62F5A.12, Y65B4A.8, Y65B4BL.7, Y65B4BR.10, Y66D12A.10, Y66D12A.21, Y66D12A.7, Y67A10A.14, Y67D2.2, Y67D2.5,
Y67D8A.6, Y67D8A.7, Y67H2A.2, Y69A2AR.18, Y69A2AR.28, Y69A2AR.39, Y69A2AR.41, Y69A2AR.t2, Y69E1A.15, Y69H2.7, Y6G8.2, Y6G8.9, Y70C5A.3, Y70C5A.5, Y71A12B.30, Y71A12B.31, Y71D11A.7, Y71F9AL.19, Y71F9AL.21, Y71F9AL.8, Y71F9AL.9, Y71F9AM.7, Y71F9B.9, Y71G12A.4, Y71G12B.10,
Y71G12B.13, Y71G12B.30, Y71G12B.35, Y71H2AM.20, Y71H2AM.3, Y71H2AM.6, Y71H2B.8, Y73B3A.23, Y73B3A.4, Y73B6BL.283, Y73B6BL.29, Y73B6BL.t1, Y73C8B.2, Y73C8B.3, Y73C8B.9, Y73E7A.1, Y73F8A.1160, Y73F8A.1162, Y73F8A.1165, Y73F8A.t1, Y74C9A.6, Y75B12B.11, Y75B12B.12, Y75B12B.16, Y75B8A.18,
Y75B8A.19, Y75B8A.23, Y75B8A.31, Y75B8A.7, Y76B12C.3, Y76B12C.4, Y77E11A.7, Y7A9D.62, Y7A9D.63, Y7A9D.64, Y7A9D.65, Y7A9D.66, Y7A9D.t1, Y7A9D.t3, Y81G3A.1, Y82E9BR.19, Y82E9BR.27, Y82E9BR.3, Y82E9BR.30, Y82E9BR.5, Y82E9BR.t1, Y87G2A.1, Y87G2A.16, Y87G2A.18, Y92H12A.8,
Y92H12A.t1, Y94H6A.3, Y94H6A.5, Y95B8A.6, Y97E10AL.4, Y97E10AR.6, Y97E10C.t1, yju-2, ymel-1, zak-1, ZC262.2, ZC328.5, ZC373.5, ZC412.12, ZC412.5, ZC412.t1, ZC412.t2, ZC434.4, ZC455.t1, ZC47.8, ZC477.3, ZC506.1, zen-4, zfp-1, zfp-3,
zfr-1, zhit-1, zip-1, zip-11, zip-2, zip-3, zip-4, zip-9, zipt-11, zipt-9, ZK1010.10, ZK1067.10, ZK1067.t1, ZK1127.5, ZK1236.5, ZK1248.15, ZK1248.19, ZK1290.22, ZK1290.5, ZK1321.4, ZK154.5, ZK154.t5, ZK20.10, ZK228.3, ZK228.t1,
ZK265.10, ZK265.11, ZK285.2, ZK287.11, ZK287.7, ZK418.5, ZK470.11, ZK484.10, ZK484.6, ZK484.9, ZK512.2, ZK512.4, ZK512.8, ZK524.4, ZK546.18, ZK546.20, ZK563.8, ZK563.t1, ZK593.13, ZK593.14, ZK596.2, ZK6.8, ZK622.1, ZK622.4, ZK622.6,
ZK622.8, ZK622.t1, ZK637.14, ZK637.6, ZK643.2, ZK643.5, ZK643.9, ZK673.2, ZK678.11, ZK678.t1, ZK686.2, ZK688.10, ZK688.5, ZK783.8, ZK783.t1, ZK792.10, ZK795.2, ZK795.3, ZK816.3, ZK816.8, ZK816.9, ZK822.t1, ZK829.13, ZK829.7, ZK856.5,
ZK858.6, ZK892.3, ZK896.5, ZK899.10, ZK899.9, ZK899.t1, ZK970.10, ZK970.11, ZK973.8, ZK994.7, ZK994.t2, znf-706, zoo-1, ztf-3, ztf-7, ztf-9, zwl-1, zyg-1, zyg-8
